# HUNK

Organism: Homo sapiens
Source: miEAA, miRTarBase mature

microRNAs (18):
hsa-miR-1178-3p, hsa-miR-1229-3p, hsa-miR-125a-3p, hsa-miR-3151-3p, hsa-miR-3157-5p, hsa-miR-342-3p, hsa-miR-377-3p, hsa-miR-3907, hsa-miR-3934-5p, hsa-miR-3974, hsa-miR-4691-3p, hsa-miR-4719, hsa-miR-6511a-3p, hsa-miR-6511b-3p, hsa-miR-6784-3p, hsa-miR-6862-3p, hsa-miR-764, hsa-miR-8485
